Organism: Bos taurus
Source: Gene Ontology annotations
Aspect: biological process
Evidence codes: IEA electronic annotation

Genes annotated directly (2):
- LBP (lipopolysaccharide binding protein): involved in, IEA
- TLR9 (toll like receptor 9): involved in, IEA

Further genes annotated to more specific terms (6):
SSC5D SCARB1 NOD2 TLR4 LY96 NR4A1

GO term: detection of molecule of bacterial origin
The series of events in which a stimulus from a molecule of bacterial origin is received and converted into a molecular signal.
Identifier: GO:0032490
Synonyms: detection of bacteria associated molecule; detection of bacterial associated molecule; detection of bacterium associated molecule
Parent terms: is a response to molecule of bacterial origin; is a detection of chemical stimulus; is a detection of external biotic stimulus
Child terms with annotated genes: detection of lipopolysaccharide (4); detection of peptidoglycan (1); detection of bacterial lipoprotein (1)
